Organism: Homo sapiens
Source: Harmonizome dataset GeneRIF Biological Term Annotations
Set type: biological term
Association: gene-biological term associations from literature-supported statements describing functions of genes
Measurement: association by literature curation

Genes (13):
CD34, GPC1, MUSK, TGFB1, BMP4, DAG1, AGRN, BMP2, SELL, APP, ATP1A3, CCL2, SNCA

Set: agrin
